# tube morphogenesis

Organism: Xenopus tropicalis
Source: Gene Ontology annotations
Aspect: biological process
Evidence codes: IEA electronic annotation

The process in which the anatomical structures of a tube are generated and organized. Epithelial and endothelial tubes transport gases, liquids and cells from one site to another and form the basic structure of many organs and tissues, with tube shape and organization varying from the single-celled excretory organ in Caenorhabditis elegans to the branching trees of the mammalian kidney and insect tracheal system.

Genes annotated directly: acts upstream of or within, IEA (5):
- lama5 (laminin subunit alpha 5)
- hspg2 (heparan sulfate proteoglycan 2)
- dll3 (delta like canonical Notch ligand 3)
- aplnr (apelin receptor)
- jag1 (jagged 1)

Further genes annotated to more specific terms (90):
- ackr3 (atypical chemokine receptor 3)
- acvrl1 (activin A receptor like type 1)
- adgra2 (adhesion G protein-coupled receptor A2)
- aga (aspartylglucosaminidase)
- amot (angiomotin)
- amotl1 (angiomotin like 1)
- amotl2 (angiomotin like 2)
- angpt1 (angiopoietin 1)
- angpt2 (angiopoietin 2)
- apold1 (apolipoprotein L domain containing 1)
- bmp4 (bone morphogenetic protein 4)
- c1galt1 (core 1 synthase, glycoprotein-N-acetylgalactosamine 3-beta-galactosyltransferase 1)
- calhm4 (calcium homeostasis modulator family member 4)
- ccbe1 (collagen and calcium binding EGF domains 1)
- ccdc40 (coiled-coil domain 40 molecular ruler complex subunit)
- ccm2 (CCM2 scaffold protein)
- cdk2ap2 (cyclin-dependent kinase 2 associated protein 2)
- cemip2 (cell migration inducing hyaluronidase 2)
- ctnnd1 (catenin delta 1)
- dvl2 (dishevelled segment polarity protein 2)
- e2f7 (E2F transcription factor 7)
- e2f8 (E2F transcription factor 8)
- efnb2 (ephrin B2)
- epas1 (endothelial PAS domain protein 1)
- esm1 (endothelial cell-specific molecule 1)
- fgfr2 (fibroblast growth factor receptor 2)
- flt4 (fms related tyrosine kinase 4)
- foxn4 (forkhead box N4)
- fuz (fuzzy planar cell polarity protein)
- fzd6 (frizzled class receptor 6)
- fzd8 (frizzled class receptor 8)
- grhl2 (grainyhead like transcription factor 2)
- hey1 (hes related family bHLH transcription factor with YRPW motif 1)
- hhex (hematopoietically expressed homeobox)
- hpse (heparanase)
- id2 (inhibitor of DNA binding 2)
- irx1 (iroquois homeobox 1)
- itga2b (integrin subunit alpha 2b)
- itga5 (integrin subunit alpha 5)
- itgav (integrin subunit alpha V)
- kdr (kinase insert domain receptor)
- kdrl (kinase insert domain receptor like)
- kif26b (kinesin family member 26B)
- lama1 (laminin subunit alpha 1)
- LOC100485879 (glycoprotein-N-acetylgalactosamine 3-beta-galactosyltransferase 1)
- LOC100486030 (glycoprotein-N-acetylgalactosamine 3-beta-galactosyltransferase 1)
- LOC100486174 (glycoprotein-N-acetylgalactosamine 3-beta-galactosyltransferase 1)
- LOC100486323 (glycoprotein-N-acetylgalactosamine 3-beta-galactosyltransferase 1)
- LOC101731483
- LOC108648942
- loxl2 (lysyl oxidase like 2)
- meis1 (Meis homeobox 1)
- nrp1 (neuropilin 1)
- nrp2 (neuropilin 2)
- pdcl3 (phosducin like 3)
- pdgfa (platelet derived growth factor subunit A)
- pdgfb (platelet derived growth factor subunit B)
- pdgfrb (platelet-derived growth factor receptor, beta polypeptide)
- phactr4 (phosphatase and actin regulator 4)
- pknox1 (PBX/knotted 1 homeobox 1)
- plekhg5 (pleckstrin homology and RhoGEF domain containing G5)
- pnhd (pinhead)
- prcp (prolylcarboxypeptidase)
- ptprb (protein tyrosine phosphatase, receptor type B)
- ramp2 (receptor activity modifying protein 2)
- rasip1 (Ras interacting protein 1)
- reck (reversion-inducing-cysteine-rich protein with kazal motifs)
- rfx2 (regulatory factor X2)
- rnf213 (ring finger protein 213)
- rnf213.2 (ring finger protein 213 gene 2)
- scg2 (secretogranin II)
- sdccag8 (serologically defined colon cancer antigen 8)
- setdb2 (SET domain bifurcated 2)
- slc39a12 (solute carrier family 39 (zinc transporter), member 12)
- sox17a (SRY-box 17 alpha)
- sox18 (SRY-box 18)
- sox9 (SRY-box 9)
- sparc (secreted protein, acidic, cysteine-rich (osteonectin))
- srf (serum response factor)
- tbx4 (T-box 4)
- tcf21 (transcription factor 21)
- tek (TEK receptor tyrosine kinase)
- tfap2b (transcription factor AP-2 beta)
- vangl2 (VANGL planar cell polarity protein 2)
- vasp (vasodilator stimulated phosphoprotein)
- vegfa (vascular endothelial growth factor A)
- vegfb (vascular endothelial growth factor B)
- vegfd (vascular endothelial growth factor D)
- wt1 (WT1 transcription factor)
- XB5871033 (provisional ortholog of core 1 synthase, glycoprotein-N-acetylgalactosamine 3-beta-galactosyltransferase 1)

Identifier: GO:0035239
Parent terms: is a anatomical structure morphogenesis; part of tube development
Child terms with annotated genes: tube formation (16); blood vessel morphogenesis (63); digestive tract morphogenesis (2); semicircular canal morphogenesis (1); branching morphogenesis of an epithelial tube (1); epithelial tube morphogenesis (26)
